Organism: Homo sapiens
Source: ChEA3 tissue library, adipose
Content: genes co-expressed with the factor in samples of this tissue

Co-expressed genes (299):
ACBD3, EIF2AK3, ROCK1, KIF27, ARK2N, GOLM2, KLHL42, WRN, ZFP90, OBI1, OR2C3, SPOPL, ARMH4, ZNF525, CTTNBP2NL, CASP8AP2, BICD1, FAM91A1, MED6, CREB1, BMS1, SEC22B, CSNK1G1, TAOK1, ZNF267,
HSPA14, ZNF816, ZBTB35, GALNT7, CCPG1, MOB1A, IFT38, FUT4, SUGT1, EDRF1, CERS6, BBOF1, KIZ, TMEM260, AC093724.2, PARG, SLC30A5, RIC1, MRPS31P4, ZNF701, ZNF550, BMS1P22, DUXAP9, EAF1, BMS1P4,
SNAPC1, PRPF18, YTHDF3, SLC71A3P, LRRC37BP1, PARGP1, C21orf91, ZNF718, PPP1R2, HNRNPU, TUNAR, MOSMO, RPL23AP64, ZNF699, LINC03124, ZC3H12B, AC092835.2, ZNF137P, SUGT1P3, CCDC181, ZRANB1, ALG10, METTL15, TIMM23B, ANKRD18EP,
RP11-295P9.13, GNRHR, PTCHD3P1, BMS1P2, RP11-458D21.5, LRRC7, TIRAP, PFN1P6, RPSAP41, OR7E12P, SCAMP1, NBPF1, AC023908.1, OR2A1, ALG1L2, RSU1P3, RP11-100G15.12, RP11-307N16.6, PDPK2P, AC093642.5, RP11-23J9.7, BEND3P3, CCDC150P1, RP11-848P1.9, ZNF57,
RP11-55J15.2, CD99P1, RP11-697N18.3, AKAP17BP, ANKFN1, MICE, RP11-815J4.6, KCNJ13, FAM91A3P, RP11-43F13.1, RPL23AP53, HAPSTR1, RNY4P13, GLUD1P3, RP11-145E5.5, DUXAP8, AC009120.3, FER1L5, IQCH, RP11-848G14.2, H3-7, CDH9, LASP1NB, KRT18P7, CDX1,
SPTLC1P1, CEP164P1, INHCAP, PKD2L2, AC007389.1, AC004381.8, ANKRD18CP, RP11-508N22.9, ENPP7P4, SYT16, CTNNA2, CARD14, C3orf38, LINC00674, RSU1P2, RP11-506B6.7, RP11-885B4.2, CTD-2313N18.7, RP11-353N4.5, BP-2171C21.2, KRT18P60, AC007875.2, ANKRD20A1, RP11-382B18.5, RP11-65B7.2,
SRP54-AS1, RP11-50E11.2, ADAM21, RP11-403I13.4, PFN1P3, WASHC2A, PRSS51, GPR79P, PYY, PFN1P4, RP11-77K12.5, SMURF2P1, MIPEPP3, ZNF154, RP11-403F21.4, STPG4, RRN3P2, ZCCHC18, DDN, API5, BMS1P17, P2RY1, RP11-113C12.4, PDXDC2P, CCDC192,
STX6, SPECC1L-ADORA2A, MGAM2, RP11-613H2.1, ANTXRLP1, LCT, CCDC196, ACMSD, XX-FW81066F1.2, HNRNPA1P7, STAM, TPTE2P5, TRGV1, RP4-614O4.11, RP11-23J9.6, RP11-6B6.3, UBXN8, PDE4DIPP4, GUCY2C, CFAP47, RP13-210D15.4, RAB40AL, AC092798.2, AGAP13P, CLVS2,
FAM161B, LDHAL6B, OR52H2P, GRM5, TMEM231, DPPA2P4, RP11-1023L17.1, SEPTIN14P19, KCNJ10, ZC3H10, SPINK7, DEFB109B, HMGN2P35, CTD-2547E10.6, PLGLB2, RP11-211G3.2, ACSM4, RP11-330M2.4, PTEN, AC007272.3, ZNF705EP, ENPP7P1, GARIN4, RP11-453E17.3, RP3-454G6.2,
RP11-741G21.1, MRPL35P3, AF001550.9, UBE2L2, RPL13P6, GLUD1P2, CYP4A26P, GCC2, RP11-15B24.3, TCAF2P1, NBPF5P, CTD-2207L17.1, RP11-84A14.6, AC016582.2, AC000095.12, RP11-119D9.4, RP11-404P21.9, AMZ1, MS4A15, STRIP1, ATP6AP1L, UGT2B17, CEACAM20, ZP3RP, RP11-206L10.8,
RNF2, OR2A42, UBE2Q2P6, SERTM2, DEFB109A, ALPP, RP11-343C2.9, PPP1R2P1, RP11-123K3.4, AC130709.1, RPL23AP11, CTD-2666L21.1, CYP4A27P, ZNF256, ALPI, RP11-403I13.9, C3orf85, CTD-2285G11.1, RP11-686G8.1, CTC-295J13.3, CLCA4, RP11-433C9.3, RFPL1, EEF1DP2, ZNF705A,
SCN2A, ZNF468, AF011889.5, LA16C-60H5.7, RP3-465N24.5, ATE1OSP, SERTAD4BP, BMS1P1, CDYL2, NBEAP3, SERPINA15P, RP1-37E16.12, GOLGA8M, RP11-303G3.6, AC010642.2, ANKRD62P1, CPLX3, H3P4, FAM25A, RP11-369J21.13, SIGLEC22P, RP11-343C2.7, PSPC1, LGALS9DP

Transcription factor: TMF1 (TATA element modulatory factor 1)
